Gene set: PMC1866394-1471-2105-6-S4-S14-S1.xls-EWS-FLI Down pRB Up Expan clus-Unnamed 1
Species: Homo sapiens
Database: Enrichr library Rummagene signatures
Study: PMC1866394
Set type: gene sets mined from supplementary tables of open-access papers
Resource: https://rummagene.com/

Labelled up (85):
ADCY7, ADGRG1, APOBEC3B, APOBEC3D, APOBEC3F, APOBEC3G, APOBEC3H, ARHGAP11A, ARHGAP19, ARL6IP1, ASNS, AURKA, BAIAP2, BIRC5, BRD8, BUB1, BUB1B, BUB3, CBX5, CBX7, CCNB1, CCNB2, CCNF, CDC25C, CDKN3,
CENPA, CENPE, CENPF, CIT, CKAP5, CLASRP, COX17, DDX10, DLGAP5, DNAJB12, DNMBP, DPM2, EBAG9, EEF1E1, ESPL1, EXOC7, EZH1, FAM13A, FGF1, FLNB, FNDC3A, GOT1, GPS2, GTSE1, IL11,
IL7R, IPO7, ITGB3BP, KIF14, KIF20B, KIF2C, KRT33A, MDC1, ME2, MKI67, MMP3, MRPL58, MTMR1, NAV3, NIPA2, OIP5, PIGB, PLAT, PODXL, PRPS1, PTS, RABGGTB, RASA1, RNGTT, SLC25A11,
SMTN, SNU13, SPAG5, SPRYD7, THBS1, TM4SF1, UBE2C, UBXN8, WDR7, ZPR1
